dinucleotide insertion or deletion binding
Mus musculus, Gene Ontology annotations

Binding to a double-stranded DNA region containing a dinucleotide insertion or deletion.

Identifier: GO:0032139
Parent terms: is a DNA insertion or deletion binding
Child terms with annotated genes: dinucleotide repeat insertion binding (2)
Aspect: molecular function
Evidence codes: IEA electronic annotation; ISO sequence orthology

Genes annotated directly (3):
- Pcna (proliferating cell nuclear antigen): enables, IEA; ISO
- Msh3 (mutS homolog 3): contributes to, ISO
- Msh2 (mutS homolog 2): contributes to, IEA; ISO
